# Norovirus Hu/Shanghai/SH5/2009/CHN full_polyprotein 1..1699

Organism: Homo sapiens
Source: Enrichr library Virus-Host PPI P-HIPSTer 2020
Set type: human proteins that interact, or are predicted to interact, with a virus or viral protein
Resource: http://phipster.org/

Genes (49):
PLEC, BAG3, SUMO2, YWHAQ, TAP2, VCP, PKM, MSN, PFAS, EZR, HSP90AA1, SRC, DIAPH1, TERF2, HSP90AB1, ATM, CTNNB1, GRB2, YWHAH, EVL, CUL1, CUL3, CSNK2A1, FN1, FASLG,
VCAM1, STAT3, TRIB3, VARS1, EP300, SFN, CBX5, YWHAG, YWHAE, TRAF2, BRCA1, YWHAZ, LILRB1, CD8A, NPM1, SQSTM1, APP, ABL1, TERF1, ESR1, STAT1, TP53, YWHAB, SRPK2
